Organism: Homo sapiens
Source: DisGeNET, all sources
Class: Disease or Syndrome

Score 0.3 or more (1):
- PRKAG2 (protein kinase AMP-activated non-catalytic subunit gamma 2)

Score 0.1 to 0.3 (39):
BMPR1A, BMP2, LAMP2, MT-ND5, MYH6, MYH7, ACTC1, GAA, IFNG, KCNQ1, MT-TC, MT-CO1, MT-CO2, MT-CO3, MT-CYB, MT-ND1, MT-ND4, MT-ND6, MT-TF, MT-TH, MT-TK, MT-TL1, MT-TQ, MT-TS1, MT-TS2,
MT-TV, MT-TW, NODAL, SLC26A4, SCN5A, TNNT2, TSC1, TSC2, TTN, ABCC9, TBX20, MRPS14, SLC26A4-AS1, TTN-AS1

Score below 0.1, mostly text-mined (8):
APRT MFAP1 JAG1 ARSD PRKAA1 PRKAA2 PRKAB1 PRKAG3

Disease: Wolff-Parkinson-White Syndrome
UMLS: C0043202
